Coleus scutellarioides: curated Gene Ontology annotations
Source: UniProt-GOA
Evidence codes: IDA direct assay

(2R)-hydroxyphenylpyruvate reductase [NAD(P)H] activity (molecular function, GO:0047995)
- HPPR (Hydroxyphenylpyruvate reductase): enables, IDA PMID:15284489

rosmarinate synthase activity (molecular function, GO:0050266)
- RAS (Rosmarinate synthase): enables, IDA PMID:17047986
